Organism: Homo sapiens
Source: miEAA, GO Annotations indirect mature

microRNAs (2):
hsa-miR-127-5p, hsa-miR-26b-5p

microRNA set: riboflavin reductase (NADPH) activity (GO:0042602)
